PMC10093815-ijms-24-06337.nxml--Top Upregulated DEGs Obese IR-NGT INSR
Homo sapiens, Enrichr library Rummagene kinases

Study: PMC10093815
Set type: gene sets mined from supplementary tables of open-access papers
Resource: https://rummagene.com/

Genes (12):
PMCHL2, COMP, CEACAM20, PMCH, RNF17, TMEM215, DEUP1, RPP21, HOXD10, DPYSL4, CCDC54, PMCHL1
